Organism: Homo sapiens
Source: ChEA3 tissue library, circulatory
Content: genes co-expressed with the factor in samples of this tissue

Co-expressed genes (300):
EMC9, ADRM1, RALY, MRPS2, MRPL12, PFN1, UCK1, ACD, CCDC22, HRAS, MYG1, MRPL28, AURKAIP1, ADISSP, POLR2E, FAM174C, RPL8, MCAT, KPTN, HSPBP1, SLC25A39, RNF126, MRPL38, GPATCH3, ZNF408,
RBM42, BRMS1, BCL2L12, NSFL1C, GPKOW, SAC3D1, MRPS34, CNPPD1, SMARCB1, DGCR6L, NOC4L, TMUB1, EIF6, MRPL4, ARF5, MRPL37, MRGBP, SMYD5, ERI3, NUDC, YJU2, BCL7B, GRK6, ZNF593, GFER,
CCDC124, NDUFB11, DECR2, CCDC137, BSG, MECR, F12, PUF60, CTNNBL1, SPOUT1, CHMP1A, HSD17B10, CNTROB, PAXX, TMEM222, ZMYND19, EOLA2, PDRG1, ATP5F1D, GPX4, ITPA, ATAD3A, KATNB1, DOHH, ATXN7L2,
EMC8, C19orf48P, THAP4, INTS11, FBXL6, DPH2, RASSF7, MIIP, MLST8, SNRPB, BOP1, NABP2, SNX8, CD320, RNF220, PRPF6, UBAC1, PUSL1, WASH7P, ROPN1L, PPCDC, WRAP53, RCE1, PEMT, PMVK,
MAD2L2, DNAAF3, TOMM40, RPS2, AAMP, ENTR1, ECE2, NSMF, MDH2, RRP9, GNB2, BBLN, PQBP1, TUFM, TUBG1, UBE2J2, DDX28, PAFAH1B3, SLC66A1, UQCRC1, PPP1R16A, REEP4, C1orf159, PTGES2, TRAF4,
CPSF4, STRA13, FO538757.1, POLD2, ECHS1, RPUSD1, PRELID1, CCNE1, DEF8, IDH3B, APRT, ZNF511, MRPL49, SLC2A4RG, RHOV, SLC25A10, MRPL11, MBLAC1, GSS, VPS4A, EXOSC5, SUV39H1, TRAIP, LAGE3, NME2,
SDHAF1, PPFIA3, SNF8, YDJC, UBE2S, ACTR5, LAS1L, FAM86C1P, DRC10, NOL12, NDUFS3, CCNO, CYC1, TEAD4, PEX14, RRP1, TIGD3, HMCES, DLL3, FBXO17, AHCY, DCTPP1, TRAPPC2L, WRAP73, HMG20B,
NCAPH2, TSEN34, OTUB1, DDX54, TBCB, MRPS15, NELFB, TSR2, PEX16, SSNA1, GPRIN1, MLF2, TMEM160, IRF3, PMPCA, OTUD5, FAHD2B, U2AF2, TELO2, FN3KRP, RBFA, TMEM11, TTC9B, CAPNS1, STK11IP,
RHBDD2, TMEM191B, PHB1, TAF6, ECI1, FPGS, ATP6V0E2, NELFCD, HINT2, PIERCE1, TEDC2, TBC1D25, C6orf136, NOB1, PLP2, NRL, ZDHHC12, RHOD, NAA80, PKMYT1, TRIP10, BYSL, CDT1, PDF, WDR5,
CNFN, CITED4, RHEBL1, RIBC1, TIMM17B, CLUH, SF3B4, CEP131, PSMD8, POC1A, TRMT61A, PSMC3, SCAMP3, IRAK1, TMEM147, TOP1MT, FAM156B, MRM3, PRPF19, MT1E, NOP2, C19orf33, CNIH2, DDX19B, PAQR4,
MRPS12, KRT18, CORT, DCXR, S100A6, NRG2, METTL1, LRFN1, RTN4R, PRPF31, GPR3, CXXC1, RPUSD3, NAA10, GLTPD2, KLF16, PES1, LRFN4, ENDOG, FOXRED1, RNF25, SSRP1, DKKL1, ZGPAT, C1QTNF12,
PRKRIP1, E2F1, KTI12, SLX9, TRAP1, TOMM34, PAM16, CCHCR1, SMKR1, TMEM52, GALR2, NOC2L, SPDYE17, RPS19BP1, AIFM1, ENO1, FAHD2CP, PPP1CA, MT2A, H2AX, EXOC3, SLC39A3, LSM4, STK32C, SDF2L1

Transcription factor: DNTTIP1 (deoxynucleotidyltransferase terminal interacting protein 1)
